CXCR chemokine receptor binding
Homo sapiens, Harmonizome dataset GO Molecular Function Annotations 2023

Interacting selectively and non-covalently with a chemokine receptor in the CXCR family. (Gene Ontology, GO_0045236)

Link: http://amigo.geneontology.org/amigo/term/GO:0045236
Set type: molecular function
Association: gene-molecular function associations from curated gene annotations
Measurement: association by literature curation

Genes (17):
CXCL1 CXCL10 CXCL11 CXCL12 CXCL13 CXCL2 CXCL3 CXCL5 CXCL6 CXCL8 CXCL9 ITCH PF4 PF4V1 PPBP TFF2 YARS1
